Organism: Caenorhabditis elegans
Source: WormEnrichr library GO Biological Process GeneRIF Predicted zscore
Set type: genes predicted for the term from their co-expression with genes already linked to it

Genes (200):
exc-7, Y43F8C.3, unc-18, ilcr-1, camt-1, dgk-3, rimb-1, prhg-1, olrn-1, F10E7.9, toe-4, dpy-21, lrch-1, lron-11, ddr-1, ddr-2, cls-3, dip-2, efn-4, unc-79, let-526, lin-14, hlb-1, nlr-1, F46H5.4,
frpr-19, hda-4, grk-1, attf-4, daf-5, ten-1, daf-19, tol-1, cgef-1, mig-10, dlg-1, Y64G10A.7, pde-3, gogo-1, egl-30, ndrr-2, unc-9, pkn-1, zag-1, gpb-1, mig-38, sax-3, ptp-1, B0353.1, sma-9,
kvs-3, C03H5.6, unc-73, Y75B8A.6, zfh-2, spc-1, miz-1, unc-103, unc-10, trk-1, unc-7, wdfy-3, fmil-1, sup-26, T04C9.1, unc-32, mig-39, sul-2, tba-5, B0198.3, nkb-1, zfp-1, F47G4.4, C24A8.6, fzr-1,
nrx-1, toca-1, lgc-56, W03G11.4, cdh-1, cam-1, unc-44, ptp-3, gfrl-1, jac-1, F28C1.3, col-99, alg-1, mab-20, mtm-3, K09F5.6, daf-4, kpc-1, fkh-7, sor-1, seb-3, rig-1, cest-19, gei-4, scd-1,
daf-3, vab-15, unc-70, unc-2, mec-8, rho-1, coh-1, aex-3, ldb-1, myrf-2, ptl-1, unc-16, F54C8.6, ztf-6, egl-2, cnt-2, trp-2, nsy-1, sea-2, elks-1, egl-27, twk-2, mfsd-6, Y39G10AR.11, unc-53,
ttyh-1, unc-108, qui-1, crb-1, gei-8, lin-17, ret-1, lit-1, hst-3.2, syd-1, madd-2, R04E5.8, gbb-1, dpy-23, cdka-1, K10C3.4, lin-59, dop-6, hif-1, jip-1, plx-2, K11H12.9, csk-1, rbf-1, cfi-1,
bug-1, syg-1, pag-3, ceh-24, magi-1, ceh-14, dmsr-8, glb-25, lad-2, ida-1, nhr-157, T28B11.1, egl-4, shn-1, sdn-1, vab-1, rga-9, zoo-1, let-92, dyn-1, eat-4, sup-37, unc-84, tpa-1, cha-1,
jnk-1, F28E10.1, apa-2, unc-33, src-1, unc-51, Y54G2A.26, nrsn-1, F32B5.7, mpz-1, H10E21.5, plx-1, T28D6.5, cbp-1, T09B4.5, tbc-13, gpa-7, tub-2, dgk-1, aat-3, egl-10, slo-1, cst-2, rpi-2, F54G2.1

Gene list: regulation of dense core granule transport (GO:1904809)
